Gene list: crohn
Species: Homo sapiens
Database: Harmonizome dataset GeneRIF Biological Term Annotations
Set type: biological term
Association: gene-biological term associations from literature-supported statements describing functions of genes
Measurement: association by literature curation

Genes (92):
IFNG, PTGER4, MMP9, DUOX2, CTLA4, HLA-DRB1, PECAM1, VEGFA, MUC19, IL23R, IGF1, IL10, SOX9, VIP, IL23A, IL17RA, IL27, ATG16L1, TLR5, CD14, APOA1, CARD8, SLC23A1, CD86, LRRK2,
TSLP, VIM, IL21, FAP, NR3C1, ABCB1, TNFRSF1B, SELE, F2R, IRGM, MST1R, HSP90B1, F2RL1, TNFSF15, MIR148A, CEACAM6, XIAP, ITGB3, IL17A, PER3, LEP, PTPN22, NOD2, DEFB4A, EFNB2,
TLR4, KCNN4, NAT2, ICAM1, IBD5, GSPT1, TNF, ITGAV, DEFA5, MEFV, NOD1, IL1RN, FCGR1A, DEFB1, DLG5, NR1I2, SLC22A5, DPP4, CCDC88B, TAC1, TACR1, GP2, STAT3, GRN, HIF1A,
HLA-C, IL1B, IL6, IL18, VDR, JUN, MME, NOS1, PTPN2, SERPINA1, SLC22A4, CSF2, ICOS, HLA-DQB1, ALB, CD44, PPARG
